# ICE2 (interactor of little elongation complex ELL subunit 2)

Organism: Homo sapiens
Source: TFLink, small- and large-scale evidence

Targets (286):
TRIM7, RBM8A, NCOA7, UBE2G1, C17orf75, PC, C1orf174, EIF5A, CAMKMT, RAB7A, H2AC6, CENPP, DPP9, BCAS3, SCGB2B2, RECQL5, PEF1, TBXAS1, SFTPA1, RNASE4, MSX2, CASP8, TARS2, SFSWAP, WDR74,
CCDC167, SACM1L, YPEL2, ZNF613, PIGL, GHITM, ZNF615, TTI2, WDR11, ARHGAP1, POLG, SUGCT, ATP6V1G1, TTC31, BRCA1, TBC1D17, PPM1G, ZNF484, XPO6, GALM, POGLUT1, PTPN6, ANG, GALK2, POLR3E,
EXOSC2, BOLA1, LEMD2, H3C1, CEBPE, YJU2, CFAP418, TK2, KHDC4, MKRN3, AIP, H2AC4, TOMM40L, TMEM259, CENPBD1P, RSRC2, SERPINB1, TCTN3, MPLKIP, HMGA2, MYL6B, NME2, ZCCHC4, KAT7, ZNF585A,
GALNS, PCBP1, PHF12, USP31, FBXO38, B9D2, SLC2A13, RBBP5, GUCA2A, UROS, IMP4, ARID1A, BRF2, ABT1, KNL1, NFATC2IP, GOLM1, H2BC4, BAHCC1, PHB2, C2CD2L, CDS2, EIF1, CD300LB, EFCAB7,
PARP2, ABTB2, HSPA14, MKKS, PLXDC1, FUZ, SAP30BP, TTLL1, CDK5RAP2, ZNF263, DHX8, ESYT1, AIFM1, CCDC124, GFM2, TAF12, ZNF350, TM9SF4, SLC3A2, ARMC12, ZNF175, SHLD1, ERH, HEXIM1, C5orf24,
CHD8, NRP2, MED18, TYW2, KCNN4, APOA2, IFT81, NEDD4L, COPS2, ZNF547, CCDC174, ZNF524, ZNF649, CD109, MRPL52, PNISR, TMEM39A, WASF2, NME1, ZWILCH, ALOXE3, HACD2, UNC13D, PLCD3, PSMB5,
NDUFAF1, UFD1, PRR14, PREPL, ARMH4, RBKS, AQR, EMC4, UBC, CLK4, FRK, EPHB3, P4HA2, TMED10, SUPV3L1, RRM1, TMED2, MYOF, RAB33B, ISCU, TERF2, H2AC12, INO80C, PEX13, NEK8,
C3orf62, ZNF2, TMEM187, ZNF514, MED25, ARID4A, PLEKHG2, CPEB4, PSMC5, PRMT5, FAM120AOS, KCNE2, UGGT1, SLX4IP, ZNF207, HILPDA, H2AC21, ARF4, H2AC7, PAFAH2, RBM17, CRADD, PEX7, LRRK1, MTMR4,
ELOF1, MYC, SEC22B, H2AC11, ZC3H10, RPS27, TIMM44, KNSTRN, TPGS1, SRFBP1, H2BC12, ZNF408, CCDC179, BORCS7-ASMT, NME6, DYNC2I2, USO1, RIOK2, ACP2, SCYL3, EMG1, DNAJA2, FARSA, PIK3AP1, DET1,
YARS2, SEC24C, H2BC5, LRRC41, ILF2, METTL3, FMC1, ZNF627, ABITRAM, ZNF302, RRP15, POLDIP3, CARD8, UQCRH, PIKFYVE, VMA22, RPL26L1, SIRT4, ZFP37, MTMR9, TRAPPC2, AOC2, HCFC1, LASP1, DENND1A,
MTF2, S100A11, MYNN, SERBP1, NOP53, HAS2, LAMC1, IMMT, SLC75A1, LAMB3, H2BC21, IDH1, POU2F3, GNAI3, H4C1, VTA1, REEP4, TRAPPC2B, CDC45, KNTC1, RPL35A, ENKUR, ZNF460, HYCC2, H2BC17,
SART3, PRDM1, GRWD1, SPICE1, FBXL19, PTBP1, SLC7A7, HJV, RPL13A, FOXM1, USF1
